Organism: Homo sapiens
Source: Harmonizome
gene-disease co-occurrence scores from text-mining biomedical abstracts

vaginal adenoma: STK11, CDX2, KRT20, CHGA, KRT7
emphysematous cholecystitis: KRT81, TRIM37, ALPG, ALPP, ALPL
  Emphysematous cholecystitis is a bacterial infectious disease consisting of an inflammation of the gallbladder characterized by air-filled expansions in interstitial or subcutaneous tissues. (Human Disease Ontology, DOID_9765)
familial meningioma: NF2, PDGFB
  OMIM mapping confirmed by DO. [SN]. (Human Disease Ontology, DOID_4586)
foster-kennedy syndrome: FLNA, ALPG, ALPP, ALPL
ovarian gonadoblastoma: AFP
breast rhabdomyosarcoma: MB, MYOG, MYOD1, PTPRC
suppurative thyroiditis: ZNF165, TG, RER1, SLC5A8, TRH, CALCA
acute laryngitis: ATP12A, ATP4A, F2, CRP
  A laryngitis which lasts less than a few days. (Human Disease Ontology, DOID_9396)
benign mesenchymoma: HMGA2
trachea leiomyoma: S100A7, NCOA1, CPB1, NMU, IDS
ovary sarcoma: HSD17B6, HBA1, HBA2, CD34, F8
erythematosquamous dermatosis: GCG
diffuse lipomatosis: HMGA2
patellar tendinitis: SPAG5, MAPK14
cellular neurofibroma: PDGFRB, PDGFRA, CD34, TP53
mandibular cancer: ST7, CTSL, CTSS, GFAP
  A jaw cancer and mandibular disease that affects your lower jawbone. (Human Disease Ontology, DOID_2338)
gallbladder lymphoma: MALT1, BCL10, BIRC3, CD33
lung leiomyosarcoma: CD34, ESR1
  A leiomyosarcoma and sarcoma of lung that is located_in the lung. (Human Disease Ontology, DOID_5265)
scirrhous adenocarcinoma: COL1A2
  An adenocarcinoma that results in a hard structure owing to the formation of dense connective tissue in the stroma. (Human Disease Ontology, DOID_4024)
lumbosacral lipoma: MAPK14
bladder lymphoma: CD5, KRT20, KRT7, CD19, PRL, CD24
mixed malaria: RCAN1, LRSAM1, ACKR1
  A malaria that involves infection with more than one species of Plasmodium at the same time. (Human Disease Ontology, DOID_14325)
sarcoid meningitis: ADA
schneckenbecken dysplasia: SLC35D1, STS
ovarian cyst: FOXL2, FOXP2, SMUG1, AFP
  Ovarian cysts are small fluid-filled sacs that develop in a woman's ovaries. (BRENDA Tissue and Enzyme Source Ontology, BTO_0005122)
bronchus adenoma: GPANK1, POMC, SST
parasagittal meningioma: APOLD1, NF2, CDH1, FN1
intraventricular meningioma: NF2, GFAP
herpetic whitlow: CD4
  A herpes simplex that results_in infection located_in skin of the finger, toe, or thumb, has_material_basis_in Human herpesvirus 1 and has_material_basis_in Human herpesvirus 2 and has_symptom lesions, has_symptom fever, and has_symptom swollen lymph nodes. (Human Disease Ontology, DOID_8607)
anauxetic dysplasia: CCNB2, RNASEH2A
  OMIM mapping confirmed by DO. [SN]. (Human Disease Ontology, DOID_0050640)

Collection: DISEASES Text-mining Gene-Disease Association Evidence Scores
